Cppappp
Caenorhabditis elegans, Alliance of Genome Resources curated wild-type expression

Embryonic cell of pedigree Cppappp.

Identifier: WBbt:0006419
Parent terms: is a body wall muscle cell from C lineage; is a embryonic cell; is a VMR

Genes expressed here (2):
- pha-1 (F-box domain-containing protein;FTH domain-containing protein): (Nematoda Life Stage, in situ reporter) PMID:7607088
- hlh-1 (Myoblast determination protein 1 homolog): (Nematoda Life Stage, RNA in situ) PMID:7607073; (Nematoda Life Stage, immunohistochemistry) PMID:2175254
